dGTP
Homo sapiens, Harmonizome dataset HMDB Metabolites of Enzymes

A purine 2'-deoxyribonucleoside 5'-triphosphate having guanine as the nucleobase. (Chemical Entities of Biological Interest Ontology, CHEBI_16497)

Link: http://www.hmdb.ca/metabolites/HMDB01440
Set type: metabolite
Association: protein-metabolite associations by manual literature curation
Measurement: association by literature curation

Genes (33):
POLE3 NME2 POLM NME6 PRIM1 PKLR POLD2 POLQ POLK POLD1 MYBBP1A UCK2 ITPA POLE2 POLD3 NME3 POLH NME4 UCK1 POLI POLB POLE4 POLE UCKL1 PKM
POLA1 NME1 NME7 NME5 POLL PRIM2 POLG REV3L
